PD071225
Homo sapiens, Probes & Drugs

Targets (13):
- CHRM1 (cholinergic receptor muscarinic 1): biochemical pActivity 4.8
- CYP1A2 (cytochrome P450 family 1 subfamily A member 2): biochemical pActivity 4.5
- CYP2D6 (cytochrome P450 family 2 subfamily D member 6 (gene/pseudogene)): biochemical pActivity 5.1
- CYP3A4 (cytochrome P450 family 3 subfamily A member 4): biochemical pActivity 5.4
- GRIN1 (glutamate ionotropic receptor NMDA type subunit 1): biochemical pActivity 5.92
- GRIN2A (glutamate ionotropic receptor NMDA type subunit 2A): biochemical pActivity 5.92
- GRIN2B (glutamate ionotropic receptor NMDA type subunit 2B): biochemical pActivity 5.92
- GRIN2C (glutamate ionotropic receptor NMDA type subunit 2C): biochemical pActivity 5.92
- GRIN2D (glutamate ionotropic receptor NMDA type subunit 2D): biochemical pActivity 5.92
- GRIN3A (glutamate ionotropic receptor NMDA type subunit 3A): biochemical pActivity 5.92
- GRIN3B (glutamate ionotropic receptor NMDA type subunit 3B): biochemical pActivity 5.92
- SIGMAR1 (sigma receptor chaperone 1): biochemical pActivity 6.78
- TSHR (thyroid stimulating hormone receptor): biochemical pActivity 6.9
